immunodeficiency 71
Rattus norvegicus, Rat Genome Database disease ontology annotations

A combined immunodeficiency characterized by thrombocytopenia, impaired neutrophil and T-cell chemotaxis, impaired T-cell activation, and onset in infancy or early childhood of recurrent infections and inflammatory features that has material basis in homozygous or compound heterozygous mutation in the ARPC1B gene on chromosome 7q22.1.

Identifier: DOID:0112004
Synonyms: ARPC1B-RELATED CONDITION; IMD71; immunodeficiency-71 with inflammatory disease and congenital thrombocytopenia; platelet abnormalities with eosinophilia and immune-mediated inflammatory disease; PLTEID
Parent terms: is a autosomal recessive disease; is a combined immunodeficiency; is a blood platelet disease; is a Eosinophilia; is a Inflammation
Evidence codes: ISO sequence orthology

Genes annotated directly (1):
- Arpc1b (actin related protein 2/3 complex, subunit 1B): ISO from OMIM; ISO from ClinVar PMID:17576681
